# lama1

Organism: Homo sapiens
Source: Harmonizome dataset GeneRIF Biological Term Annotations
Set type: biological term
Association: gene-biological term associations from literature-supported statements describing functions of genes
Measurement: association by literature curation

laminin, alpha 1. This gene encodes one of the alpha 1 subunits of laminin. The laminins are a family of extracellular matrix glycoproteins that have a heterotrimeric structure consisting of an alpha, beta and gamma chain. These proteins make up a major component of the basement membrane and have been implicated in a wide variety of biological processes including cell adhesion, differentiation, migration, signaling, neurite outgrowth and metastasis. Mutations in this gene may be associated with Poretti-Boltshauser syndrome. [provided by RefSeq, Sep 2014] (NCBI Entrez Gene Database, 284217)

Genes (2):
HMG20A, LAMA1
